Structure: sympathetic ganglion
Species: Mus musculus
Database: Alliance of Genome Resources curated wild-type expression
Identifier: EMAPA:17157
Parent terms: is a autonomic ganglion; part of sympathetic nervous system
Child terms with annotated genes: paravertebral ganglion (703); prevertebral ganglion (7)
Aspect: anatomical structure
Further genes annotated only to more specific terms: 635

Genes expressed here (177):
- Acvr1b: (TS20, RNA in situ) PMID:7577669
- Adam11 (a disintegrin and metallopeptidase domain 11): (TS27, RNA in situ) PMID:21068328
- Adam22 (a disintegrin and metallopeptidase domain 22): (TS22, RNA in situ) PMID:21068328; (TS27, RNA in situ) PMID:21068328
- Adam23: (TS22, RNA in situ) PMID:21068328; (TS27, RNA in situ) PMID:21068328
- Agrn: (TS26, RNA in situ) PMID:11018052
- Aimp1 (aminoacyl tRNA synthetase complex-interacting multifunctional protein 1): (TS22, RNA in situ) PMID:10878614
- Alk: (TS23, immunohistochemistry) PMID:16458083; (TS21, immunohistochemistry) PMID:16458083; 5 more
- App: (TS20, immunohistochemistry) PMID:8207383; (TS21, immunohistochemistry) PMID:8207383
- Ascl1: (TS20, RNA in situ) PMID:16193498; (TS20, RNA in situ) PMID:8217843
- Aspm: (TS24, RNA in situ) PMID:12351193
- Atp1b1: (TS23, RNA in situ) PMID:21267068
- Cadm1: (TS24, RNA in situ) PMID:11711859
- Capn5 (calpain 5): (TS24, RNA in situ) PMID:10559499
- Cartpt: (TS23, immunohistochemistry) PMID:25989220; (TS24, immunohistochemistry) PMID:25989220; 2 more
- Ccnd1: (TS22, RNA in situ) PMID:7664341
- Cdh19: (TS19, RNA in situ) PMID:34425092
- Cdh6: (TS21, RNA in situ) PMID:9675053; (TS20, RNA in situ) PMID:9126293
- Chat: (TS21, RNA in situ) PMID:17017126; (TS19, RNA in situ) PMID:17017126
- Cracd (capping protein inhibiting regulator of actin): (TS22, RNA in situ) PMID:31234534; (TS20, RNA in situ) PMID:31234534; 1 more
- Crebbp: (TS20, immunohistochemistry) PMID:10610021; (TS22, immunohistochemistry) PMID:10610021
- Ctnna2: (TS20, RNA in situ) PMID:8174789
- Cxcl1: (TS20, immunohistochemistry) PMID:11444905
- Cyp17a1: (TS24, immunohistochemistry) PMID:7588260; (TS20, immunohistochemistry) PMID:7588260; 1 more
- Dach1 (dachshund family transcription factor 1): (TS18, RNA in situ) PMID:9915577
- Dact2: (TS22, RNA in situ) PMID:16881060
- Dbh: (TS19, RNA in situ) PMID:17017126; (TS19, RNA in situ) PMID:23555309
- Dclk1: (TS22, immunohistochemistry) PMID:11124993; (TS18, immunohistochemistry) PMID:17313568
- Dixdc1: (TS25, RNA in situ) PMID:16378754; (TS20, RNA in situ) PMID:16378754; 1 more
- Dpysl3: (TS25, RNA in situ) PMID:10956643
- Dpysl5: (TS25, RNA in situ) PMID:10956643
- Dst: (TS27, RNA in situ) PMID:9242412
- Dtx1: (TS22, RNA in situ) PMID:11731257
- Dync1i1: (TS19, RNA in situ) PMID:10049579
- Ednrb: (TS21, knock-in reporter) PMID:12812796; (TS19, RNA in situ) PMID:16412618
- Eif2b1: (TS23, RNA in situ) PMID:21267068
- En1: (TS20, immunohistochemistry) PMID:19940436; (TS24, immunohistochemistry) PMID:19940436; 1 more
- Eno2: (TS28, RT-PCR) PMID:15746173
- Ep300: (TS20, immunohistochemistry) PMID:10610021; (TS22, immunohistochemistry) PMID:10610021
- Epas1: (TS20, immunohistochemistry) PMID:32940375
- Epha5: (TS19, RNA in situ) PMID:9221918; (TS22, RNA in situ) PMID:9221918
- Erbb2: (TS28, immunohistochemistry) PMID:7887448; (TS24, immunohistochemistry) PMID:7887448; 1 more
- Erbb3: (TS20, RNA in situ) PMID:9342050; (TS23, RNA in situ) PMID:9342050; 1 more
- Eya1: (TS26, RNA in situ) PMID:9020840; (TS21, RNA in situ) PMID:9020840
- Fabp7: (TS26, immunohistochemistry) PMID:21068328; (TS20, immunohistochemistry) PMID:11156606
- Fam107a (family with sequence similarity 107, member A): (TS24, immunohistochemistry) PMID:20298674
- Fbln5: (TS22, RNA in situ) PMID:10428823
- Ffar3: (TS23, RNA in situ) PMID:21518883; (TS21, RNA in situ) PMID:21518883
- Fkbp15: (TS26, RNA in situ) PMID:16756961
- Gaa: (TS28, RNA in situ) PMID:10233847; (TS24, RNA in situ) PMID:10233847
- Gad1: (TS20, RNA in situ) PMID:10931484
- Gap43 (growth associated protein 43): (TS18, immunohistochemistry) PMID:12106019; (TS22, RNA in situ) PMID:12106019
- Gata3 (GATA binding protein 3): (TS22, RNA in situ) PMID:7956841; (TS20, RNA in situ) PMID:7956841; 1 more
- Gfap: (TS28, immunohistochemistry) PMID:21068328
- Gfra3: (TS22, RNA in situ) PMID:10482239; (TS26, RNA in situ) PMID:10860579; 1 more
- Gfra4 (glial cell line derived neurotrophic factor family receptor alpha 4): (TS20, RNA in situ) PMID:10860579; (TS27, RNA in situ) PMID:10860579; 2 more
- Gjd2 (gap junction protein, delta 2): (TS21, RNA in situ) PMID:11117498; (TS20, RNA in situ) PMID:11117498
- Gpr85: (TS24, RNA in situ) PMID:15018813
- Gprin1: (TS20, RNA in situ) PMID:18729205; (TS23, RNA in situ) PMID:18729205; 1 more
- Gtf2ird1: (TS23, knock-in reporter) PMID:17239664; (TS26, knock-in reporter) PMID:17239664; 1 more
- H1f10: (TS23, immunohistochemistry) PMID:28766996; (TS21, immunohistochemistry) PMID:28766996
- Hand1: (TS26, knock-in reporter) PMID:20882677; (TS19, RNA in situ) PMID:23555309; 4 more
- Hand2: (TS22, knock-in reporter) PMID:38703044; (TS21, RNA in situ) PMID:12729557; 1 more
- Hap1: (TS25, RNA in situ) PMID:10713390; (TS22, RNA in situ) PMID:10713390
- Hdgfl3: (TS19, immunohistochemistry) PMID:19237540
- Hey2: (TS25, RNA in situ) PMID:10415358
- Hmx1: (TS24, RNA in situ) PMID:9628823; (TS22, RNA in situ) PMID:9628823
- Hoxc8 (homeobox C8): (TS20, immunohistochemistry) PMID:9723177; (TS28, immunohistochemistry) PMID:1971213
- Hspg2: (TS26, immunohistochemistry) PMID:9337134; (TS21, RNA in situ) PMID:9337134
- Id4: (TS24, RNA in situ) PMID:8989524
- Ifitm1: (TS22, knock-in reporter) PMID:23115618; (TS21, knock-in reporter) PMID:23115618
- Isl1: (TS21, knock-in reporter) PMID:23906961; (TS20, immunohistochemistry) PMID:16236524; 2 more
- Isl2: (TS20, immunohistochemistry) PMID:16236524
- Jph3: (TS23, RNA in situ) PMID:14559359
- Jph4: (TS23, RNA in situ) PMID:14559359
- Kcnh2 (potassium voltage-gated channel, subfamily H (eag-related), member 2): (TS21, RNA in situ) PMID:14643686
- Kcnh6: (TS21, RNA in situ) PMID:14643686
- Kcnh7: (TS21, RNA in situ) PMID:14643686
- Krit1 (KRIT1, ankyrin repeat containing): (TS26, RNA in situ) PMID:12204286
- Lck: (TS25, immunohistochemistry)
- Lgi4: (TS21, knock-in reporter) PMID:21068328; (TS27, knock-in reporter) PMID:21068328
- Lypd1: (TS20, RNA in situ) PMID:16236524
- Maged1: (TS21, immunohistochemistry) PMID:12204258; (TS23, immunohistochemistry) PMID:12204258
- Map1lc3a: (TS20, RNA in situ) PMID:18069693
- Map1lc3b: (TS20, RNA in situ) PMID:18069693
- Map2: (TS20, immunohistochemistry) PMID:9723177
- Map3k12: (TS18, immunohistochemistry) PMID:15749080
- Mapk10: (TS25, RNA in situ) PMID:8717339
- Mcc: (TS19, knock-in reporter) PMID:22016184
- Mki67: (TS23, immunohistochemistry) PMID:28766996; (TS22, immunohistochemistry) PMID:18570257
- Mllt3: (TS22, knock-in reporter) PMID:12242306; (TS20, knock-in reporter) PMID:12242306; 1 more
- Ms4a3: (TS23, immunohistochemistry) PMID:15704002; (TS18, immunohistochemistry) PMID:15704002; 1 more
- Mycn (Mycn proto-oncogene, bHLH transcription factor): (TS24, immunohistochemistry) PMID:7887448
- Napa: (TS23, RNA in situ) PMID:8013662
- Napb: (TS23, RNA in situ) PMID:8013662
- Nat2: (TS19, immunohistochemistry) PMID:17896208
- Ncam1: (TS20, immunohistochemistry) PMID:1769342
- Ndn: (TS21, RNA in situ) PMID:14643685
- Nedd8: (TS24, RNA in situ) PMID:15183309
- Nefl: (TS20, RNA in situ) PMID:8845150; (TS22, RNA in situ) PMID:15733675
- Nefm: (TS20, RNA in situ) PMID:8845150; (TS23, immunohistochemistry) PMID:22988430; 3 more
- Ngfr: (TS24, RT-PCR) PMID:9214629
- Nr2c2: (TS24, RNA in situ) PMID:9006963; (TS23, RNA in situ) PMID:9694834
- Nrg1: (TS20, RNA in situ) PMID:9342050; (TS26, RNA in situ) PMID:9342050; 1 more
- Nrp1: (TS20, RNA in situ) PMID:8575331; (TS19, immunohistochemistry) PMID:8748368; 1 more
- Nrp2: (TS21, RNA in situ) PMID:9331348; (TS23, RNA in situ) PMID:9331348
- Nrtn: (TS21, RNA in situ) PMID:9448325
- Nrxn1: (TS23, RNA in situ) PMID:7722633
- Nrxn2: (TS23, RNA in situ) PMID:7722633
- Ntn3: (TS22, immunohistochemistry) PMID:11231084
- Ntrk1: (TS25, RNA in situ) PMID:8223273; (TS24, RT-PCR) PMID:9214629
- Ntrk2: (TS25, RNA in situ) PMID:8223273
- Ntrk3: (TS23, RNA in situ) PMID:8223273; (TS25, RNA in situ) PMID:8223273; 2 more
- Numbl: (TS20, RNA in situ) PMID:9169836
- Nwd1: (TS21, immunohistochemistry) PMID:30004576
- Oprm1: (TS21, RNA in situ) PMID:9502813
- Ostf1: (TS28, knock-in reporter) PMID:28936620
- P2rx3: (TS22, immunohistochemistry) PMID:12351197
- Pcdh1 (protocadherin 1): (TS23, RNA in situ) PMID:18729229
- Pdgfa: (TS26, RNA in situ) PMID:1986867
- Phox2a: (TS20, RNA in situ) PMID:9435282; (TS21, immunohistochemistry) PMID:8922421; 2 more
- Phox2b: (TS23, knock-in reporter) PMID:15733675; (TS24, knock-in reporter) PMID:15733675; 6 more
- Pim2: (TS25, RNA in situ) PMID:10713710
- Pim3: (TS25, RNA in situ) PMID:10713710
- Pirt: (TS22, RNA in situ) PMID:18455988
- Pkhd1: (TS28, RNA in situ) PMID:12191969
- Plagl1: (TS21, knock-in reporter) PMID:15647320; (TS18, RNA in situ) PMID:10757814
- Plp1: (TS20, RNA in situ) PMID:7869079
- Plxna1: (TS21, RNA in situ) PMID:10520995; (TS24, RNA in situ) PMID:11241833
- Plxna2: (TS21, RNA in situ) PMID:10520995; (TS19, RNA in situ) PMID:18849531; 1 more
- Plxna3: (TS19, RNA in situ) PMID:18262512; (TS21, RNA in situ) PMID:10520995; 1 more
- Plxna4: (TS24, RNA in situ) PMID:12591607; (TS19, RNA in situ) PMID:18262512; 1 more
- Pno1: (TS26, RNA in situ) PMID:23029399; (TS27, RNA in situ) PMID:23029399; 1 more
- Prph: (TS20, RNA in situ) PMID:8845150
- Psen1: (TS21, immunohistochemistry) PMID:15254914
- Ptprn2: (TS20, RNA in situ) PMID:8681804
- Rapgef5: (TS20, RNA in situ) PMID:31163262; (TS22, RNA in situ) PMID:31163262
- Rbfox3: (TS28, immunohistochemistry) PMID:21068328
- Rest: (TS21, RNA in situ) PMID:7871435
- Ret: (TS20, knock-in reporter) PMID:34324195; (TS28, RNA in situ) PMID:10860579; 7 more
- Rgs4: (TS22, RNA in situ) PMID:14627646; (TS21, RNA in situ) PMID:14627646
- Rtn1: (TS27, RNA in situ) PMID:14664809
- Rtn4: (TS27, RNA in situ) PMID:14664809
- Rtn4r: (TS27, RNA in situ) PMID:14664809
- Rtn4rl1 (reticulon 4 receptor-like 1): (TS27, RNA in situ) PMID:14664809
- Scg3: (TS23, RNA in situ) PMID:21267068
- Scn1a: (TS28, RT-PCR) PMID:15746173
- Scn2a: (TS28, RT-PCR) PMID:15746173
- Scn3a (sodium channel, voltage-gated, type III, alpha): (TS28, RT-PCR) PMID:15746173
- Scn8a (sodium channel, voltage-gated, type VIII, alpha): (TS28, RT-PCR) PMID:15746173
- Scrib (scribbled planar cell polarity): (TS23, RNA in situ) PMID:12499390
- Sema4b: (TS23, RNA in situ) PMID:7748561; (TS23, RNA in situ) PMID:8812066
- Sgcb: (TS23, RNA in situ) PMID:21267068
- Slc18a3: (TS23, immunohistochemistry) PMID:22988430; (TS19, RNA in situ) PMID:17017126; 1 more
- Sorcs1 (sortilin-related VPS10 domain containing receptor 1): (TS26, RNA in situ) PMID:18315530
- Sorl1: (TS24, RNA in situ) PMID:9510025
- Sox10: (TS19, RNA in situ) PMID:9425902; (TS19, RNA in situ) PMID:16412618; 5 more
- Sp4: (TS24, RNA in situ) PMID:8660867
- Spon1: (TS20, RNA in situ) PMID:8221886
- Stmn2: (TS21, RNA in situ) PMID:7871435; (TS25, RNA in situ) PMID:8221886; 5 more
- Stom: (TS19, RNA in situ) PMID:10383825
- Stra6: (TS24, RNA in situ) PMID:9203140
- Synm: (TS27, immunohistochemistry) PMID:16817202; (TS25, immunohistochemistry) PMID:16817202; 1 more
- Tfap2a: (TS19, RNA in situ) PMID:1989904
- Tfap2b: (TS22, immunohistochemistry) PMID:18635823; (TS21, RNA in situ) PMID:7555706; 2 more
- Th: (TS25, immunohistochemistry) PMID:8221886; (TS21, immunohistochemistry) PMID:18262512; 26 more
- Tlx2: (TS19, RNA in situ) PMID:9738002
- Tmeff1: (TS23, RNA in situ) PMID:11025219
- Tmeff2: (TS28, knock-in reporter) PMID:22828515
- Trim11: (TS22, RNA in situ) PMID:18275850
- Trim37: (TS22, RNA in situ) PMID:11578880
- Tub (TUB bipartite transcription factor): (TS25, RNA in situ) PMID:9700199; (TS24, RNA in situ) PMID:9700199; 3 more
- Tubb3: (TS26, immunohistochemistry) PMID:21068328
- Uchl1: (TS23, immunohistochemistry) PMID:22988430; (TS28, RT-PCR) PMID:15746173; 1 more
- Ywhah: (TS19, RNA in situ) PMID:9738002
- Zfp24: (TS21, RNA in situ) PMID:18096443; (TS24, RNA in situ) PMID:18096443; 1 more
- Zfp40: (TS21, RNA in situ) PMID:8432396
- Zfp704 (zinc finger protein 704): (TS19, knock-in reporter) PMID:17693064
